Organism: Homo sapiens
Source: DisGeNET, all sources
Class: Disease or Syndrome

Score 0.3 or more (99):
IL5, IL13, CCL11, TGFB1, TBX21, ICAM1, IL4, IL6, MMP9, NOS2, CCL2, CCL5, ADRB2, ALOX5, HLA-DQB1, HLA-DRB1, HLA-G, TNF, IL33R, GSDMB, TSLP, IL33, ORMDL3, SCGB3A2, HLA-DQA1,
IL6R, RAD50, PDE4D, HNMT, IKZF3, CDHR3, KIF3A, MUC7, PLA2G7, PYHIN1, DNAH5, TNIP1, WDR36, PARP1, ARG1, CAT, CD14, CCR3, EDN1, GATA3, GSTM1, GSTP1, HLA-DPB1, TNC, IL1B,
IL1RN, IL2RA, IL4R, RNASE3, STAT6, VEGFA, PTGDR2, NPSR1, ARG2, AREG, NQO1, MMP1, ALDH2, SOD1, CTNNA3, BCL2, RUNX3, HMOX1, PLAU, TRPA1, NPY, PTEN, IFNL3, MMP10, ADCY2,
ADCYAP1R1, BGLAP, MYB, SPRR2B, TIMP3, DNMT1, EGFR, NR3C1, HSD11B2, IL10, IL17A, KRT19, MUC5AC, SERPINE1, PDE4B, SERPINA1, PPP2CA, PTGS2, CCL17, SCGB1A1, CXCL14, CCL26, IL22, DPP10

Score 0.1 to 0.3 (564):
AGER, SFTPD, STAT4, CCR4, LTA4H, C5AR1, CCL22, TLR3, C3AR1, CD40, PIN1, ESR2, PRMT1, FAS, C5, CD86, PLA2G4A, PTGER3, TACR1, VIP, RHOA, EDNRB, MIF, NTRK1, SFTPA1,
AGTR1, AGTR2, CCR8, ITPR1, PDGFB, SFTPB, UCN, UTS2, BDKRB2, CFTR, CHAT, CSF2RB, DCN, F7, MS4A2, FGA, FLG, PRMT2, ITGB6, PIK3CD, PRF1, SLC18A3, SLC22A1, STAT3, IL18R1,
PRMT3, PRMT5, CARM1, SPINK5, SLC5A7, TNFSF4, NOD2, ZPBP2, TLR6, TLR10, GSDMA, SMAD3, ATG5, ADA, IL1R1, FCGR2A, IL2RB, TLR1, ICOS, DENND1B, ADORA1, JAG1, IL7R, IRF4, ITGAX,
PTGER2, SLC22A5, NKX2-1, ICOSLG, IL23R, CASP8, COL1A1, ERBB2, MTOR, GAB1, RORA, GPR65, FADS2, MED24, DNAI1, DLL1, ITLN1, EMSY, BACH2, BLTP1, PGAP3, DNAAF3, ABCD1, KLK3, RUNX1,
LRBA, CDSN, ETS1, FCER1G, GLI2, HLA-B, HLA-DPA1, HLA-DRB5, ITPR3, KRT7, FADS1, LPP, MICB, NOTCH4, PBX2, PLEK, PROC, PSMD3, PTCH1, PTPRC, RAD51B, SLC6A12, TBX1, TNS1, DNAH11,
TNFRSF11A, IL18RAP, PTGES, ZNF432, TNFSF15, FBXL7, CLEC16A, NEDD4L, PTPN22, CRIM1, CCHCR1, ALLC, NDFIP1, DOCK8, PSORS1C1, HAS2-AS1, SERPINA3, ACTG1, ACTG2, AP2A2, AHR, ALOX5AP, ARVCF, RERE, BBS1,
BDNF, BRCA2, BRS3, MYRF, TMEM258, CAMK4, CD247, CDH17, CDK2, CEL, CETP, CHI3L1, CHRNA2, CLCA1, CCR5, CCR6, COL5A1, COL5A2, COMT, CRK, CRP, MAPK14, CSF2, CTLA4, CTNNB1,
ACE, DPH1, DPP6, EDNRA, EPHA5, ERBB3, ERBB4, ERCC2, F2RL1, FCER2, FER, FGF8, FGFR1, GABPA, GAS1, DRC4, GLB1, GLDC, GNAI1, GNAS, GP1BA, GP1BB, GP9, GRID1, GSTT1,
HDAC2, HLA-DPB2, HLA-DQA2, HLA-DRB3, HLA-DRB9, HMGB1, IDS, IFNA1, IFNA13, IFNB1, IFNG, IGHE, IL1A, IL2, IL3, IL5RA, CXCL8, IL9, IL12B, IL18, CXCL10, ISG20, ITGB8, ITPKA, KNG1,
KIF11, KRT81, LEP, LIFR, LIG4, LTA, LTC4S, MANBA, MBL2, MLLT3, MST1, MT-CO2, MYLK, PPP1R12B, NFE2L2, NFKB2, NGF, NODAL, NOS1, NOS3, OAS2, ORM1, OVOL1, PDE4A, SLC26A4,
PEPD, PEX14, PGM3, PIK3CA, PIK3CB, PIK3CG, MED1, PRKCE, PRKCQ, PRKG1, MAPK1, PTGDR, PTGDS, PTPN2, PTPRK, PEX5, RAB5B, RPGR, RREB1, ATXN2, SCN4A, CCL24, SDHD, SHH, PMEL,
SIX3, SLC7A2, SPAG1, SRP9, STAT5B, TAC1, TALDO1, TAP2, TBCD, TBXA2R, CRIPTO, TFRC, TGIF1, TLR2, TLR4, HIRA, UFD1, VDR, TRPV1, ZIC2, ZBTB16, EVI5, ALMS1, DDX39B, AIMP2,
ARHGEF5, GATD3, LZTR1, ATRN, OFD1, ITGA8, AP3B1, CDK13, SERPINB7, TIMELESS, HERC2, FOXH1, SLC16A7, ADIPOQ, GRAP2, MAP4K4, FHL5, AKAP6, ADAMTS4, SEC24C, SH3PXD2A, LPIN2, GREB1, PRORP, RIPOR2,
TESPA1, ZBTB39, CCNO, IRAG1, VAV3, AHSA1, POSTN, TSBP1, CYSLTR1, SLC27A5, TDRKH, CEP43, POLI, ACOT7, ZNF652, CLSTN1, ZNF365, SBNO2, SEPTIN8, SIK2, CLASP1, SIK3, ZFPM2, CRB1, DNAAF11,
KCNE4, TNFAIP8, RNF19A, DNAH1, POLDIP2, PHF19, RGS22, PITPNC1, HAVCR1, STK36, CHIA, IL37, HPGDS, PDZRN4, ITSN2, CDON, PDE11A, FOXP3, WDPCP, NME8, ZMYND10, DDX41, HDAC7, LUC7L2, SUFU,
RAPGEF6, RTEL1, TLR9, OTULINL, FEV, HYDIN, BNC2, NSUN2, CDKAL1, DNAAF5, PIGX, CCDC40, ATG16L1, ODAD2, DNAAF2, VPS13D, KIF16B, TENM3, LRP2BP, MYDGF, BTNL2, KCNQ5, CFAP298, ADAMTS9, ACKR3,
CYSLTR2, ZMIZ1, COG6, ARHGAP31, EEFSEC, IKZF4, GALNT17, DNAI2, IL25, CCDC28B, MMEL1, EFL1, TBL1XR1, PRR5L, ZNF614, CCDC33, SPSB1, ADAM33, ASXL3, POLR2M, TRIM8, OR5V1, OR12D3, ARHGAP24, ODAD4,
DNAL1, PARP9, RSPH3, TATDN1, CARD11, COX4I2, PHF5A, FBXL20, DISP1, CFAP300, DRC2, RSPH1, PPP1R3F, NEK9, ARRDC1, DRC1, ADAMTSL1, ODAD1, POM121L2, IL17F, GLCCI1, NLRP3, ZNF618, LRRC56, UHRF2,
ODAD3, RMI2, TAGAP, PARD3B, LRRK2, ABTB3, DNAAF1, SPATA32, RBM45, ACMSD, AP1S3, SLCO6A1, UBE2QL1, DNAAF6, ZBTB46, ADAMTS14, MPP7, GLT1D1, LACC1, CARMIL2, LINC01931, PUS10, RDUR, JAKMIP1, PLEKHG4B,
CCDC167, SAXO1, SLC5A12, DGKH, DNAAF4, EXD1, ZFPM1, PRICKLE2, PRSS35, SLC30A8, LINC00528, CMYA5, TMEM26, JMJD1C, RSPH9, JAZF1, GAS2L2, ZBTB38, ZDHHC24, COPD, HLA-DPA3, ZNF311, EIF2S2P3, LINC00907, ZNF841,
LINC01091, XKR6, ILDR1, UBAC2, CCDST, LINC00299, CCDC39, OTOG, DUBR, IRGM, MCIDAS, ACTBL2, RSPH4A, FTCDNL1, GSTK1, DNAJB13, MROH7, NRROS, DNAAF19, C4orf50, CASC15, GTF2H5, MIR146A, MIR155, HCG18,
HCG17, POTEKP, CARINH, PLF, MIR4435-2HG, POTEM, MROH3P, D2HGDH, CCNT2-AS1, SPATA31F3, LINC01387, MAP3K14-AS1, RNU4ATAC, MIR3681HG, MROH7-TTC4, ATP6V1G2-DDX39B, RTEL1-TNFRSF6B, FMC1-LUC7L2, LINC01934, TH2LCRR, LINC01425, LINC02660, LINC01527, IL12A-AS1, LINC01149,
TSBP1-AS1, MMADHC-DT, LINC01615, LINC01063, LINC02471, NFILZ, SOCAR, LINC02121, MPPED2-AS1, MTCO2P12, RNU1-79P, RNU1-116P, LRRK2-DT, KRT7-AS

Score below 0.1, mostly text-mined (1433):
ADRA1A, ADRA2B, CHIT1, GPR42, IL15, MPO, PLG, SSTR4, TPI1, LPAR2, CXCR6, ANO1, NAT2, AKT1, CD28, LTB4R, GC, HIF1A, PCDH1, PPARG, PTGS1, VCAM1, NR1I2, NOD1, TLR7,
SLC52A1, HAVCR2, ACTB, CAMP, CD38, CHRM3, FCGR3A, CXCR3, IL16, MMP12, CCL20, STAT1, SOCS3, WDHD1, ISYNA1, IL23A, OXER1, MIR21, AGT, AKR1B1, CD34, CCR1, CCN2, DPP4, EPHB2,
ESR1, FCER1A, FN1, FOS, FOSB, HSPA4, IL9R, ITGB3, JUN, JUNB, JUND, MRC1, MUC1, RNASE2, CXCL12, SMPD1, TIMP1, EPX, PLA2G10, IL19, PHF11, IL17D, LTB4R2, IL27, MIR221,
CCR2, AGXT, ALOX15, C3, CD1D, FCGR3B, FKBP5, HDAC1, NRG1, CXCR2, IL13RA1, IRF1, LGALS3, SMAD2, KITLG, MAPK8, S100A8, CCL13, SOD2, SPP1, TGFB2, IL32, CCL27, MMRN1, IL17RB,
IL21, CYP2R1, IL31, ADAM8, ADCY9, ATP5F1A, CASP1, CD19, ENTPD1, CMA1, COL4A5, CPA3, CREB1, CRHR1, CSF3, CX3CR1, CYP2C19, CYP24A1, CYP27B1, DEFB1, DUSP1, EGR1, ELANE, EPHX1, F3,
FGF2, GCG, GSTA1, HLA-DRA, HRH1, IL7, IL11, IL13RA2, ITGB4, ITK, LEPR, LGALS9, MAS1, MTHFR, MYD88, PLA2G2A, SERPINF2, POMC, MAPK3, SERPINB3, SERPINB4, SCD, CCL18, CX3CL1, ST2,
TNFAIP3, TPT1, TNFRSF4, FZD4, MBD2, TNFSF13B, IRAK3, SIRT1, LPAR3, IL17RA, SAGE1, TRPV4, LGR6, TRPM8, TIPE2, CD276, SLC2A10, TIMD4, MRGPRX3, MRGPRX4, GPR151, GPRC6A, MRGPRX1, IFNL1, H19,
LAMA1, MIR126, MIR145, VN1R17P, GPR166P, NPS, ECSCR, MUC5B, POTEF, ABO, ACP1, ADAM10, ADH5, ANGPT1, APOA1, APRT, ARSA, AXL, CCND1, TSPO, CALCA, MS4A3, CD48, CD68, CD69,
CDC42, CDH1, CHRM1, CLC, CMD1B, CCR7, COX8A, CPOX, CYBA, DECR1, EGF, FCGR2B, FDXR, FKBP4, FLNC, GAPDH, GGT1, GSTM2, HLX, HP, IGF1, IGF1R, IGHG3, IL12A, IRAK1,
IRF5, ITGAM, JAK3, LAG3, LIF, LTB, MFAP1, MMP2, MUC2, NEUROD1, NFKB1, GNE, P2RX7, SERPINB2, PLAUR, PON1, PTPA, PRKCA, PTAFR, PTGER4, PTPN11, RAC1, MOK, RGS2, S100A9,
CCL19, CCL21, SELE, SMARCA4, SOAT1, TACR2, THBS1, TRAF6, YY1, CXCR4, ELP1, TP63, BECN1, COX5A, HDAC9, FAM13A, TUBB4B, RACK1, FSTL1, ATF6, TNFRSF13B, SIGLEC8, TREM1, KIDINS220, CRLF2,
IFIH1, GSTO2, LINC01193, MIR152, MIR19A, ABCA1, ACHE, ADM, ADORA2A, ALPL, ANPEP, ANXA1, ANXA2, AOAH, APOE, APP, BMAL1, ALDH7A1, BCL6, SERPING1, CBL, CD27, TNFRSF8, CD44, CDKN1B,
CHRM2, CHRNA3, CLU, COL4A3, CR1, CREBBP, CRHR2, CTSS, CYBB, CYLD, CYP1A2, CYP2B6, DNASE1L3, SLC26A3, S1PR1, ELF5, EREG, F2R, ACSL3, PTK2B, FBLN1, FCGRT, FGF1, FOXM1, FOXO1,
FOXO3, FOSL2, FPR2, ACKR1, LRRC32, GATA1, GJA1, CXCL1, HLA-A, HMGCR, FOXA2, HSPA1B, HSP90AA1, IGES, IGFBP3, IGHG1, IGHG2, IL6ST, IL12RB1, TNFRSF9, IDO1, INPP4A, INSRR, IRF7, JAK1,
KIT, KLK1, LAMA5, MARCKS, MCAM, MEFV, MET, CXCL9, CD200, ABCC1, MT-CO1, MUSK, MYC, NFATC2, NHS, NOTCH1, NTF4, TNFRSF11B, OSM, PEBP1, PCBD1, PCNA, PDCD1, PECAM1, SERPINE2,
PLD1, PMCH, PNOC, PPARA, PRG2, PRKCB, PSMB6, PTPN6, PTPRD, PTPRE, PVT1, RAPSN, RBP4, RGS4, ROS1, RPE65, RRBP1, CLEC11A, CCL1, CCL3, CCL3L1, CXCL11, XCL1, SELL, SELP,
SLC6A4, SLC8A1, SMN1, SMN2, SNRNP70, TAC3, TAP1, TCF7, TRBV20OR9-2, TEK, TFF2, TGFBR2, TGM2, THBD, TLE4, TM7SF2, TP53, TPSAB1, TRPC3, TWIST1, TYRO3, UVRAG, EZR, XBP1, EOS,
NR4A3, FOSL1, TAGLN2, NR0B2, USO1, SOCS1, TNFSF10, TNFRSF14, RIPK2, VNN1, FCGR2C, MSC, CD163, CLOCK, UBE3C, SEMA3E, HDAC4, HDAC6, ABCB6, LRPPRC, EBI3, RAMP1, SEMA3A, KAT5, AGR2,
STIP1, CKAP4, NLRP1, CEP68, TPSD1, BRD4, OPN3, ARIH1, FBXO8, EHF, ACAD8, LAT, AGO2, FLVCR1, CD274, KCNIP3, NOX4, IL21R, MBL3P, TAS2R14, IRAK4, CKLF, CPA4, BPIFA1, TLR8,
TOLLIP, PARP14, DYM, GIMAP5, KLK15, EAF2, USE1, GABRQ, AICDA, ACE2, SIGIRR, SEMA4A, ARHGEF28, CLEC7A, BCL11B, UBE2Z, FTO, FSD1, GSDMD, FLAD1, TET1, ADAMTS12, CRISPLD2, FSD1L, IL38,
RETNLB, ORAI1, DNER, PRRT2, SLC26A9, FCRL3, RASGRP4, MRGPRX2, FRMD6, DCBLD2, GNPDA2, PPARGC1B, COL26A1, TAC4, IL13, IFNL2, RGMB, MIR142, MIR192, MIR200A, MIR216A, MIR22, MIR499A, FIQTL1, GGTLC5P,
MIR625, GGTLC3, GGT2P, SFTPA2, GGTLC4P, SIGLEC14, MIR744, LINC01672, PGR-AS1, LOC102723996, A2M, NAT1, AANAT, AOC1, ACAA1, ACTA1, ACVR1, ACVR1B, ACVR2A, ADH1B, ADRA1B, GRK2, AFA, AFM, AHSG,
CRYBG1, AKT2, ALCAM, ALDH3A1, ALDH3A2, ALK, ALOX15B, AMELX, AMH, ANK1, ANXA4, ANXA5, ANXA6, BIRC2, BIRC3, XIAP, BIRC5, FASLG, AR, ARRB2, STS, ATF3, ATF4, ATM, ATP12A,
ATP2A2, ATP2A3, ATP4A, ATP5F1B, AVP, BAX, BCL2L1, BDKRB1, BID, BLK, CXCR5, BMPR1B, BMPR2, BNIP3, BSG, BST1, BTF3P11, BTK, C4A, C6, PTTG1IP, CA2, DDR1, SLC25A20, CALB2,
CALCR, CALU, CASP9, CASP10, CAV1, RUNX2, CCNE1, FLVCR2, CD2, MS4A1, CD80, CD33, CD36, SCARB2, CD53, CD63, CD151, CDH13, CDK9, CDKN1A, CDKN1C, CDKN3, CEACAM5, CETN1, CFL1,
RCC1, CHEK1, CHM, CHML, CHRNA5, CISH, CLN3, ABCC2, CNGB1, CNR2, COL6A1, COL6A2, COL9A1, COL9A2, COL9A3, COL11A2, COMP, CORT, CPB2, CLDN4, CR2, CRH, CRIP1, CRYGC, CRYZ,
CSF1R, CSF2RA, CST1, CST2, CST3, CST4, CSTA, CTAA1, CTNNA1, CTNND2, CTSD, CTSG, CTSK, CYP1A1, CYP1B1, CYP3A7, CYP2C8, CYP2E1, CYP2J2, CYP3A4, CYP3A5, CYP11A1, ADAM3A, CYP27A1, DAD1,
DAG1, DGKB, DGKG, DDIT3, DDX1, DGUOK, DMD, DMRT1, DNTT, ATN1, TSC22D3, GPR183, S1PR3, EDN2, EFNA1, EIF4E, ELAVL2, ELN, MARK2, EMP1, CTTN, ENO1, EPHA3, ESRRB, ETS2,
ETV4, F10, F13A1, FABP4, FABP1, FANCC, FGF13, FHL2, FOXJ1, FLT1, FLT3LG, FMR1, NR5A1, FUT2, FYN, G6PD, GAS6, GATA2, GHRH, CBLIF, GLA, GCLC, GCLM, GLP1R, GNAO1,
GOT1, CCR10, XCR1, GPR35, FFAR3, FFAR2, GRK5, GPX1, GPX3, GRN, GRM1, CXCL2, GRP, PDIA3, GSN, GSPT1, GSR, GTF2H1, GTF2H4, GZMB, HAS2, HCCS, HEXB, HIVEP1, HLA-C,
HLA-DOA, HLA-DQB2, HLA-DRB4, NR4A1, FOXA1, HOXD13, HPX, HES1, HSF1, HSPA1A, HSPA5, HSPA9, HSPB1, HSPB2, HSP90AB1, HSPD1, HTR4, IBD2, ID2, IFNAR2, IFNGR2, IFRD1, IGFBP1, IGFBP4, RBPJ,
CXCR1, IL12RB2, ING1, INHA, INHBA, IRF2, IRF3, ITGA4, ITGA7, ITGAE, ITGAL, ITGB2, ITGB7, JAG2, KCNMB1, KCNS3, KDR, KIR2DL4, KLKB1, KLRB1, KLRD1, KRT34, LAMA4, RPSA, LBP,
LBR, LCT, LDLR, LGALS1, LGALS3BP, LGALS7, LIPA, LMO2, LNPEP, LOX, LPA, LRP1, CYP4F3, NBR1, SMAD7, MAFD1, MAFD2, MAP6, MBP, MC4R, MCC, CD46, MDFI, MAP3K1, MFGE8,
CIITA, MID1, MMP7, MMP8, MMP13, MMP19, MSD, MSR1, MTNR1A, MTTP, TRIM37, MYH11, PPP1R12A, CEACAM6, NEDD9, NFATC1, NFIA, NFATC4, NFIL3, NFKBIA, NPPA, NT5E, NTF3, NTS, ODC1,
OGG1, OPRK1, OPRL1, OXA1L, OXTR, PAFAH1B1, PAK1, PDE7A, PDGFA, PDGFRA, PDGFRB, ENPP1, PF4, PGD, PGF, PGR, ABCB1, PHEX, PI3, SERPINB6, SERPINB10, PIGR, PIK3R1, PLA2G1B, PLCG1,
PNN, SEPTIN4, PON2, POR, PPBP, CTSA, PPIA, PPP1R1A, MAPK9, MAP2K3, MAP2K7, EIF2AK2, PRNP, PSMA3, PSMC6, PSMD7, PTGER1, PTGIR, PTH, PTK2, PTS, PTX3, RAB1A, RAB5A, RAB27A,
RAF1, RAG1, RARA, RARRES2, PLAAT4, RASGRF1, RELA, REN, RFC2, RHEBP1, RHO, BRD2, ROBO1, RPLP0, RPS3, RPS20, RYR2, S100A1, S100A4, S100A5, S100A12, S100B, SAA1, SAA2, SAT1,
SCN8A, SCN10A, CCL7, CCL8, CCL15, CXCL5, SDC4, SDF2, SFRP4, SFRP5, SFSWAP, SFTPC, SHBG, ST6GAL1, SIX1, SKP1, SLC2A1, SLC6A7, SLC11A1, SLC12A2, SLC22A2, SLC22A4, SLPI, SIGLEC1, SOD3,
SOX5, SP1, SPARC, ST13, STAT2, STAT5A, STATH, STC1, STIM1, AURKA, STK10, STK11, SULT1A3, SYK, SYT1, ADAM17, TADA2A, TAGLN, TAL1, TAPBP, TAFAZZIN, TBL1X, TBXAS1, ELOC, ELOB,
ELOA, HNF1A, TRG, TRGC1, TERT, TFF1, TGFA, TGFBR1, TGFBR3, TH, THBS2, TIMP2, TJP1, TLN1, TLR5, TNFRSF1A, TNNI3, TPR, TRAF2, TRPC1, TUFM, TYRP1, USF1, USF2, VAV1,
VLDLR, BEST1, VTN, WNT1, WNT7A, WNT10B, XDH, XRCC1, XRCC3, ZFP36, ZIC1, MZF1, TRIM26, ZMYM2, ZYX, AIR, DAP3, ADAM12, CDR3, TAM, H4C9, H4C1, H4C4, H4C6, H4C12,
H4C11, H4C3, H4C8, H4C2, H4C5, H4C13, H4C14, PIP5K1B, PLA2G6, DGKE, YARS1, MKNK1, PLA2G4C, ABCC3, CTNNAL1, TNFSF14, TNFSF13, TNFRSF6B, TNFRSF18, NRP2, NRP1, CCN4, SQSTM1, WASF1, HSPB3,
NOL3, KALRN, AIFM1, ARHGEF1, ARHGEF2, SLC33A1, HACD1, AURKB, XPR1, MAPKAPK2, KLF4, PPIG, GSTO1, LY86, EIF2AK3, IL27RA, TBPL1, APOBEC3B, CLCA3P, ISG15, SOCS5, IPO13, ESPL1, KNTC1, GPRASP1,
KEAP1, SRA1, DNM1L, ABCC9, IL18BP, PQBP1, TSFM, LPCAT3, WASF2, EIF1, RABEPK, ABCC4, FSTL3, APBB3, LANCL1, TUBA1B, SPAG11B, YAP1, LRRN2, TAB1, CLEC10A, FST, CAP1, SEMA4D, CIB2,
CIB1, ATG7, BATF, ANP32B, PROCR, SORBS1, TXNIP, KHDRBS1, CTCF, EBP, DLL3, CHL1, NES, CCR9, WASF3, PGRMC1, PPARGC1A, CPSF4, GADD45G, RAB40B, EBNA1BP2, HACL2, SLC27A4, LILRB4, KLK11,
PIM2, CD160, IL1RAPL1, PSIP1, AKAP13, DUSP10, SLCO2B1, CRIPTOP6, ADGRL1, CD93, PLA2R1, SIRT2, DKK1, MYH15, SPEN, FAIM2, TAB2, ADGRL3, ARHGEF12, DICER1, RBFOX2, CDC42EP4, RIGI, CA14, NUP62,
LY96, SPDEF, PAMR1, RTTN, SOSTDC1, SH2B1, MOXD1, SPATS2L, SETBP1, SERBP1, CLEC4E, FBXO6, SLC17A5, CYFIP2, FOXP1, B3GAT1, SIGLEC9, PDCD4, PRPF19, APOBEC3C, SGSM3, MAT2B, TRAC, DEXI, DBNL,
ORMDL2, PYCARD, TBK1, CARD10, CDIP1, EFEMP2, STOML2, CRNN, TAS2R10, TRAT1, INSIG2, SDF4, SLC45A2, DCTN4, CLDN18, TIMMDC1, TNFRSF12A, DACT1, KLRF1, COMMD10, DTL, SCLY, SIRT7, SIRT6, GDE1,
GHRL, CD244, ADA2, IL20RA, SLC38A2, KRT20, SMOX, DLL4, UGT1A6, UGT1A1, UGT1A3, RNF111, TRPM7, PINX1, TUG1, MARCHF1, SLC6A15, NADSYN1, GIMAP4, IMPACT, MEG3, ZNF331, BATF3, MAML3, ADCY10,
PAG1, SELENOS, APOBR, NSFL1C, PCDHA@, CRTAM, CTNNBL1, CCL28, ERO1B, UBQLN4, CA10, FERRY3, SLURP1, SCYL1, SLC24A3, NUFIP2, LSM2, CXCL16, ZNF71, CACNG6, GER, HRH4, IGAN1, GAS5, SRR,
ANKEF1, ANO3, GFRA4, VSIR, ROBO3, FBRS, SOX17, CHST8, HHIP, CSMD1, GORASP1, SMAP2, ATPAF1, P2RY12, MRPL44, WNK1, ZBTB10, LYNX1, GGCT, AHNAK, EFHD2, SLC52A2, EHMT1, LPCAT1, DOCK5,
ZC3H12A, WDR26, PDGFD, KCNIP4, PNPLA3, SLC38A1, VOPP1, FCRL5, FAM167A, ITCH, OBSCN, MRI1, ADGRA1, USP38, RIOX2, HSH2D, UBASH3B, DCLK3, GGACT, AP5B1, PKDCC, RSAD2, WDR20, GGTLC1, SCGB3A1,
DTD1, GCNA, ORMDL1, EGLN3, STX1B, TXNRD3, EFHC1, MARCHF3, FOXP4, RBP7, NIBAN1, MRGPRF, HSPA12B, TADA1, H4C16, MTFMT, TMEM219, HSPB6, RPTN, TMEM18, TMEM178A, MUCL3, HT, DCANP1, MUC15,
PWAR1, SCGB1C1, DACT3, NLRP4, PM20D1, LELP1, ABCA13, TMTC2, TAMALIN, SLC5A8, FSIP1, DACT2, NUDT10, SYNPO2, MLKL, CRYGEP, FLCN, C9orf72, THSD7A, COL6A5, TMEM196, NEGR1, SEC14L3, MUC19, PGP,
CAVIN1, CXCL17, DOK7, TAAR6, ANKRD42, ARMH1, PTCHD3, ENTPD8, MALAT1, THEMIS, SERPINA13P, LINC01567, RGS7BP, MIR10A, MIR125A, MIR132, MIR133A1, MIR139, MIR140, MIR143, MIR149, MIR17, MIR185, MIR19B1, MIR20A,
MIR203A, MIR206, MIR210, MIR212, MIR214, MIR223, MIR23A, MIR23B, MIR25, MIR29B1, MIR29B2, MIR29C, MIR30A, MIR31, MIR34A, MIR98, MIR323A, TARP, MIR378A, MIR384, MIR448, H4C15, MIR20B, MIR410, MIR146B,
MIR483, SPAG11A, SCGB1C2, LGALS7B, GSTT2B, H3P37, MIR33B, MIR590, MIR629, MIR638, MIR92B, TLX1NB, CDKN2B-AS1, ZGLP1, MIR943, TMC6, ARHGAP31, LINC00882, AAA1, MIR3162, MIR3065, MUC22, PARTICL, PSC, SPATA13-AS1,
LINC-ROR, IFNL4, LOC102724197, TP53COR1, IRAIN, LOC111365141, LINC02605, H3P28

Disease: Asthma
UMLS: C0004096
